Central Nervous System Diseases
Homo sapiens, Harmonizome dataset CTD Gene-Disease Associations

Link: http://ctdbase.org/detail.go?type=disease&acc=MESH:D002493
Set type: disease
Association: gene-disease associations by manual literature curation
Measurement: association by literature curation

Genes (956):
EPO, IL17A, SOD2, TNF, CASP3, BCL2, IL6, BAX, FOS, CAT, CYP1A2, MAPK1, CYP3A4, JUN, GSTP1, CASP9, ABCB1, FAS, CXCL8, MAPK3, PTGS2, IFNG, IL1B, ALB, CASP8,
CDKN1A, TP53, HMOX1, ABCC2, NOS2, BDNF, RELA, IL10, PRL, CCL2, KCNH2, PARP1, SLC22A2, AKT1, CYP1A1, GCLC, BCL2L1, POR, VEGFA, PPARG, ICAM1, GSTM1, GCLM, NFKB1, NFE2L2,
IL1A, ABCC1, NR1I2, IGF1, TGFB1, DRD2, APP, EGR1, SOD1, ACHE, F3, IL2, NR3C1, GSR, MAPK8, TNFSF10, POMC, FSHB, COL1A1, VCAM1, DDIT3, TIMP1, IL4, GFAP, FN1,
NPY, NQO1, ABCG2, TH, SLC22A5, NGF, CYCS, G6PD, NR1I3, MYC, SERPINE1, AIFM1, CYP2D6, CLU, SLC22A1, BCHE, CEBPB, ABCC4, NFKBIA, NOS1, GPX3, ODC1, CYP2C9, MAOA, CYP2E1,
TAC1, GAP43, MAPT, GSK3B, CALR, BNIP3, CCN2, MMP2, CA2, CCND1, HIF1A, ABCC3, ANXA2, CASP7, TNFRSF10B, FASLG, ALDH1A1, MPO, DUSP1, NTF3, GRIA2, HSPD1, DRD1, HSPA1A, AVP,
SNCA, CXCL10, CTNNB1, EGFR, NOS3, CES2, PCNA, CTSB, ARHGDIA, HSPA8, CYP2B6, GPT, LDHA, MMP3, GADD45A, CDKN1B, PDE4B, TAP1, PRKCD, SREBF1, HSPA5, CFLAR, CCNB1, MMP9, STIP1,
CYP3A5, GSTA1, BAK1, LHB, LEP, MTR, BID, PRDX2, SLC2A1, TRIB3, JUNB, ESR1, SLC22A3, SULT1A1, TOP2A, CDK2, CD44, TLR4, CYP1B1, STAT1, UCP2, RGS2, GABRA1, PRKCE, CTSD,
PENK, HRAS, ATP1A1, UGT1A1, ALDH2, S100A4, XIAP, AGT, BCL2L11, CRH, ITPR1, CITED2, ITGAM, TGFB2, HSPA1B, ME1, MBP, GABRB2, ANXA4, SPP1, GSTT1, MAPK9, TUBA4A, ARC, NUPR1,
CTH, MAP2K1, BIRC5, FDFT1, CYP2C8, DEPP1, EDN1, HMGCS1, BTG2, ACTB, CPT1A, GRM5, ATF3, CDC42, ECH1, UCHL1, HSD17B4, RPS6KB1, MCL1, GLUL, CREB1, RB1, GPX1, BBC3, CASP1,
ADIPOQ, KRT18, RAC1, COX4I1, ANXA5, OPRK1, KCNE1, APOB, AR, NPPB, DCAF8, SLC7A11, MAP2K2, SLC6A4, ST13, CDH1, CREM, GSN, MT1A, HSPB1, CYP19A1, FOXO1, KRT8, CCND3, LDLR,
NRP1, NREP, CYP4A11, GABRG2, EDNRB, GRIN2A, GLDC, INSR, RGS4, GSTA2, FMO1, CNR1, CHAC1, ITGB2, MKI67, SGK1, ALAS1, TAGLN, TUBB, EIF2A, MMP13, HMGCS2, FOSB, GNAS, GAL,
UGCG, CTSL, PLAT, APOA1, H2AX, BAD, MGMT, ZBTB16, CYP2C19, PPARA, TJP1, S100A9, XDH, CREBBP, TF, PLPP3, FOSL2, PPP1R1B, GDNF, TIMP2, CEBPD, SIGMAR1, PER2, COL1A2, GUSB,
GRIN1, GABRB1, CCL5, PDYN, PLTP, GNAI2, MAOB, JAK1, MDM2, ADD3, GEM, ATP5F1B, APAF1, THBS1, EPHX2, FASN, SLC11A2, CXCL1, NR2F2, STAT3, CEBPA, NR4A1, GABRB3, IGFBP3, MT2A,
ADRB2, GH1, PKP2, CCNE1, CKB, RRM2, ACTA2, AKR7A3, KLF4, PTGS1, CCNB2, SLCO4C1, TSC22D3, IL17RB, LRRFIP1, TRH, TNFRSF1A, CCNA2, COL3A1, OCLN, TCF7L2, ARG2, DNAJB9, OPRM1, MSMO1,
CA12, TFAP2A, ZEB1, SLC6A2, PPP3CA, CDKN2A, GOT1, GLS, PER1, EIF3B, TYMP, PRC1, ABCB11, CD36, CFD, EIF5, GDF15, PTEN, XBP1, IL18, CCND2, TK1, ERBB2, CLPX, PGD,
NR4A2, STAT5B, UBC, HGF, GJA1, BMP4, SRGN, ATF4, BMP2K, PDK4, GABRA6, INS, CD14, LOX, SLC1A1, IGF1R, SPARC, RXRG, TPO, RAMP1, FABP4, ENPP1, EIF4A1, MED13L, AKT2,
TAT, PPARD, ADRA2A, SQSTM1, SLC22A7, CD55, RPS6KA1, HSP90AA1, PTK2B, EZR, SRI, CP, THBD, OGG1, PLA2G4A, TNFAIP3, CALM1, INHBE, CDK4, STMN1, PKM, S100A8, RBBP4, LPL, CXCL2,
ITGB1, F2, SRM, GNAT1, NDUFS8, POLR1B, PTK2, MAP3K5, ADRB1, ADM, FABP3, PRDM2, DFFA, RAF1, CYP17A1, ABCD3, PHB1, MTOR, BIRC3, S100P, EGF, HPRT1, ASNS, UNG, CHRM3,
CCL3, GAMT, SLC25A4, MVP, IGFBP2, NFAT5, ITGA2, CD47, PRKCA, SRXN1, CA1, SLC4A7, FADS2, S100A6, RELN, TNNI3, NEFH, TXNRD1, AFP, EPHX1, TDG, BHLHE40, ELOVL6, SLC1A2, GAD1,
PPP1R15A, SLC2A4, G0S2, ACACB, LYN, PRKCI, SOS1, ATF2, IL12B, PDGFRA, MAPK14, EIF4EBP1, ALPL, IFRD1, USP25, SLC10A1, REL, GAPDH, UGT2B17, HPGD, CRYAB, SDC2, LPIN1, PCK1, EIF2AK3,
PTPRO, SLC22A9, SNX10, KCNK1, EFNB1, APOE, AKR1B1, PGK1, MEOX2, GRIN2B, NPPA, MTHFD2, SLC27A2, HMGB1, DLC1, LCAT, SPTBN1, NFKBIZ, PGR, CDK1, AQP3, PDIA3, TFRC, CASP12, ID2,
BIN1, AK3, ATM, UGT1A6, OAT, MAPRE3, PRPF40A, C3, CAV1, COL18A1, SELL, SLC22A6, SCARB1, DSP, E2F3, F10, IL1R1, SLC2A2, DDIT4, DHFR, TKT, ACTG1, HDC, GPT2, FUT4,
MTF2, GNG4, IRF1, SLC3A2, EGR2, SDC4, EFNA1, GADD45G, GPAM, PSEN1, STAR, ABCC6, PDIA4, EFNB3, CPSF6, CFB, LMNB1, MAP2, NME1, GRIA1, CYP7A1, DLAT, CDK5, PIK3R1, HERPUD1,
RBPMS, PDGFRB, BUB3, METRN, FYN, CD86, HSPA9, PDPK1, RETSAT, ATP2A2, CBS, ABCC5, SLC18A2, IPO5, ENTPD5, DCXR, SLC20A1, CHRNA4, TYMS, GABRA2, GFRA1, PDLIM7, TGFBI, DKK1, RAD51,
PRKCB, TIMP3, PLLP, DNAJC5, RPRM, TNFRSF11B, IVNS1ABP, GABBR2, ATP8B1, IHH, SLC4A4, CSRP3, GPX2, SAT1, RHOA, RARA, OLFML3, TIA1, AK1, CALD1, DNASE1, NAV3, NAA15, EEF1A1, APEX1,
ARNT, CYBB, MARCKS, GNRH1, ERN1, TNFAIP2, CX3CL1, MT3, CDKN2C, GPRC5C, SCD, DUSP6, P4HA1, ITGA4, CA3, DPP4, CYP51A1, BRCA2, DCN, CCNG1, FABP1, BIRC2, PSMA1, GSTM2, ANKRD6,
CAPZB, REV1, SLC6A3, IER3, GSTA3, TRADD, FBLN1, TFF3, TMEM97, GUCY1B1, PSMB3, TPI1, IRS1, EIF2B4, GRIK2, SLC17A6, WIPI1, CRP, TNFRSF10A, BAG1, NCOA3, PAM, GALNT10, SMTN, TENT5C,
GHR, KLF9, LPAR1, ADH4, ANGPT1, HMGA2, PTCH1, DIABLO, MMP1, ASAH1, PSMD11, TUBB4B, ACADL, POSTN, TNFSF9, CFTR, NTRK2, TSHB, HSD3B2, CYP11A1, HOXB4, DUSP10, CNOT3, BMAL1, VDR,
HSP90B1, NFATC4, PMS1, BAIAP2L1, FGD4, VIP, AXL, NAP1L1, NOL3, MFGE8, GRIA3, IFNGR1, TFPI, SLIT3, SERPINE2, ADAMTS9, NCALD, PPIC, AMD1, COLEC12, TJP3, ENTPD1, MGP, NAT1, SIAH1,
CRYBG2, ZNF148, FAM81A, MAPK10, TXN2, APOD, ALDH3A2, SMAD4, COL6A1, THY1, LSS, NOX4, B2M, VIM, KCNJ6, NCOA7, SARS1, ADCY6, PSD3, NAMPT, XRCC5, GPD2, ECHS1, GUCY1A1, IL12A,
E2F1, ABAT, MAP3K8, ATF5, NFIB, ACAN, GNAO1, INA, ACADM, SLC40A1, LCN2, EIF2AK1, MCOLN3, COL4A4, CHRM1, GPX4, TRIB1, FABP7, CHEK1, SP1, MAT2A, CBR1, COX6A1, SLC47A1, CYP39A1,
CENPU, NUDT4, ARHGEF3, UPP1, AURKB, DNAJB1, VCAN, EGR3, ALDH1A2, HSD3B1, UBE2L3, TANK, ARMC8, PPRC1, ITGA1, KCTD12, HAND2, ADAMTS5, PMAIP1, AQP4, NDRG2, MAFB, FKBP5, TIMM10B, SON,
CD151, GALE, DDX21, HELLS, TGIF1, ABCB4, NCBP1, DHPS, BRAF, ITGA5, CPPED1, SART3, ACTA1, CEP350, HOOK1, RPSA, NES, ANKHD1, RND3, NTM, GABRA4, BSCL2, DHODH, CLIP1, CHRNB2,
SULT2A1, SLC29A1, GATA6, ASPM, LBP, SQLE, SYN1, PELI1, GRINA, RSRP1, LAMP1, DPYSL3, PLCE1, PIR, KPNA2, ALDH6A1, ZNF385D, GTF2A2, RGS13, SIN3A, APOLD1, ISLR, CNOT7, ADAT2, PUM1,
USP53, IGFBP5, PRPF18, CHAT, ADA, ADCY7, GBP1, MIF, RARB, G6PC1, SLC13A2, CCNF, FCGR2B, HDAC3, RBBP8, RIOK3, JUND, IMPA2, SLC1A3, HMMR, CFL1, CYP4F3, TEX261, ITGB1BP1, BCOR,
H3-3A, LDLRAD4, KLHL23, GAST, EPCAM, RUNX3, FSCN1, EIF3A, FCGR2A, TGFBR3, BAZ1A, DICER1, FBXO32, WEE1, AGO2, AGRN, MEF2A, VEZF1, DSC2, SLC19A1, S100A10, MAP3K1, CD40, MKNK2, NDUFS1,
ACAA1, POU2F1, MAP4K4, PER3, RBBP6, CMBL, SPSB1, IFNB1, CASP6, TRPV1, PITPNB, EYA2, ZC3H13, CHDH, CDA, RXRA, CDCA7, EIF4E, ARHGDIB, PDIA6, TUBA1A, CCK, PLA1A, CHPT1, H2BC21,
SLC25A1, HSD17B2, SIRT1, HMGCR, ABCA1, PLCG1, COMT, IGFBP4, TMPO, SMAD3, MET, CSAD, DNAJA2, SERINC3, TTC3, ENPEP, STOM, PDHA1, PIK3R3, PGM1, ABL1, CDC25A, SKP2, NANOS1, SH3BP2,
CRTAP, SH3GL3, RASGRP2, CYBA, ID3, MED31
